# fibroblast activation

Organism: Bos taurus
Source: Gene Ontology annotations
Aspect: biological process
Evidence codes: IEA electronic annotation

A change in the morphology or behavior of a fibroblast resulting from exposure to an activating factor such as a cellular or soluble ligand.

Genes annotated directly (2):
- IL17A (interleukin 17A): involved in, IEA
- ULK3 (unc-51 like kinase 3): involved in, IEA

Identifier: GO:0072537
Parent terms: is a cell activation
